Gene set: mmu-miR-467h
Species: Mus musculus
Database: Enrichr library TargetScan microRNA 2017
Set type: predicted targets of a microRNA
Resource: http://www.targetscan.org/

Genes (1844):
6430548M08Rik Aadacl3 Abca1 Abca3 Abca8b Abcc5 Abhd10 Abhd13 Abhd3 Abi2 Abl2 Acaa2 Acacb Acadm Acap2 Acap3 Acat1 Ache Ackr4 Acod1 Acsl6 Acss1 Actl6a Acvr1b Adam11
Adam17 Adamts15 Adamts17 Adamts5 Adamts9 Adarb1 Adat2 Adcy1 Adcy5 Add3 Adhfe1 Ado Adprh Adrb3 Aen Afap1l1 Afdn Aff1 Aff2 Afg2a Agap3 Agbl3 Agbl4 Agfg1 Ago1
Agpat3 Agps Agrn Ahcyl1 Ahnak2 Ahr Ajuba Ak2 Akap11 Akap5 Akap6 Akirin1 Akr1b1 Akr1d1 Alcam Aldh1a3 Aldh1b1 Aldh1l2 Aldh3a2 Alg10 Alkbh3 Ambn Amdhd1 Amn1 Amotl1
Angel1 Angpt2 Angptl7 Ank Ank3 Ankib1 Ankmy2 Ankrd23 Ankrd26 Ankrd34a Ankrd34c Ankrd44 Ankrd50 Ano5 Antxr2 Anxa8 ANXA8L1 Ap3m1 Ap3m2 Ap4e1 Apaf1 Apbb2 Apc Aph1b Apln
Apobec4 Apool Aqp1 Aqp2 Aqp7 Arap2 Arcn1 Arf6 Arfgap3 Arfgef2 Arhgap12 Arhgap24 Arhgap28 Arhgap29 Arhgap5 Arhgap6 Arhgef26 Arhgef38 Arid1b Arid2 Arid4b Arl11 Arl15 Arl16 Arl2bp
Arl6ip1 Arl6ip5 Arl8a Arl8b Armc10 Armc2 Armc7 Arnt Arpp21 Arx Asb11 Ascc3 Asph Atg12 Atg14 Atg16l1 Atg2b Atg4a Atg5 Atl2 Atmin Atoh8 Atosb Atp10b Atp11a
Atp11c Atp1b1 Atp2b2 Atp2c1 Atp5mc3 Atp6v0a2 Atrx Atxn10 Avpr1a B9d2 Baalc Bag2 BAGE Barx1 Bbx Bcap29 Bcar3 Bcat1 Bcl11a Bcl11b Bcl2l13 Bcl3 Bcl6 Bclaf1 Bdkrb2
Becn1 Bend4 Best3 Bex4 Bhlhb9 Bhlhe40 Bicd1 Bicd2 Bicral Bloc1s5 Bmp8a Bmpr2 Bptf Brcc3 Brd3 Btbd6 Btc Btg1 Bub1 Bub1b C10ORF105 C10ORF99 C11ORF58 C11ORF70 C12ORF73
C12ORF74 C14ORF119 C14ORF2 C15ORF59 C16ORF71 C17ORF100 C17ORF75 C17ORF78 C18ORF25 C19ORF48 C1ORF141 C1ORF94 C1qtnf5 C21ORF91 C22ORF23 C22ORF46 C2ORF40 C2ORF73 C2ORF88 C4ORF17 C4ORF19 C5ORF51 C6ORF62 C8b C8ORF46
C8ORF59 C9ORF85 Ca10 Ca13 Cacfd1 Cacna1e Cacnb4 Cacybp Cadm1 Cadm2 Cadps2 Calcrl Cald1 Calm2 Caln1 Calu Camk2g Camk4 Camta1 Capn2 Caprin1 Caprin2 Cpb2 Ca3 Casz1
Cbl Cbll1 Ccbe1 Ccdc141 Ccdc152 Ccdc50 Ccdc8 Ccdc88c Ccdc90b Ccdc93 Ccm2l Ccnc Ccnt2 Ccpg1 Ccr3 Ccr7 Ccser1 Cct6b Cd109 Cd27 Cd44 Cd47 Cd68 Cd79a Cd81
Cd84 Cd93 Cdc23 Cdc25b Cdc27 Cdc40 Cdc42bpb Cdc42ep3 Cdc42se1 Cdc50a Cdh11 Cdk17 Cdk2 Cdk6 Cdkal1 Cdkn2b Cdr2l Ceacam3 Cebpb Celf2 Cemip Cenpo Cep170b Cep350 Cep44
Cep57 Cep83 Cep97 Cerk Cers5 Cert1 Cetn1 Cfap263 Cfap44 Cfap52 Cftr Cgnl1 Chd1 Chd2 Chic1 Chm Chrna1 Chst11 Ciao1 Cidec Ciita Cilk1 Cimap3 Cldn1 Cldn18
Clec12b Clic4 Clip3 Clip4 CLLU1 Clmp Clptm1l Cltb Cltc Clvs1 Cmc1 Cmpk1 Cmtm6 Cndp1 Cnga2 Cnga3 Cnksr2 Cnn3 Cnnm4 Cnot6l Cnpy1 Cnpy4 Cnr1 Cntn3 Cntnap2
CNTNAP3B Coa5 Cog6 Col11a1 Col13a1 Col19a1 Col26a1 Col4a2 Cox11 Cox15 Coxfa4 Cpa4 Cped1 Cpm Cpsf2 Creb1 Creb5 Crebbp Crebrf Crebzf Creg2 Crem Crip3 Crlf3 Crppa
Crtam Crtap Crtc3 Csde1 Csgalnact2 Csmd1 Cspg5 Csrnp2 Csrnp3 Cst9 Ctdsp1 Ctdspl2 Cthrc1 Ctr9 Ctsb Cttn Cttnbp2nl Cul1 Cul3 Cux1 Cwc22 Cxadr Cxcl11 Cxcl16 Cxcr3
Cxcr4 Cxcr6 Cybrd1 Cylc2 Cyp20a1 Cyp27a1 CYP2C8 Cyth3 D630045J12Rik Dab2ip Dalrd3 DAZ1 DAZ2 DAZ3 DAZ4 Dazap2 Dazl Dcaf1 Dcaf12l2 Dcaf5 Dcaf7 Dcaf8 Dcbld2 DCDC1 Dcdc2a
Dclk1 Dcp1b Dctn5 Dcun1d1 Dcun1d3 Dcun1d4 Dcun1d5 Dcx Ddhd1 Ddx3y Ddx52 Dennd4a Dennd5a Depdc1a DEPDC4 Desi1 Dexi Dgkq Dhx9 Diaph2 Dicer1 Dimt1 Dio2 Dip2a Dip2c
Dis3 Dlgap1 Dlgap2 Dlst Dnai4 Dnajb2 Dnajb3 Dnajc11 Dnajc18 Dnajc24 Dnajc3 Dnajc8 Dnm1l Dock2 Dock4 Dpp10 Dpy19l3 Drd1 Dsc2 Dsel Dtna Dusp16 Dusp3 Dyrk2 E2f2
E2f7 Ecel1 Eda Edrf1 Eea1 Eef1b2 Eef2k Eeig2 Efcab14 Efemp1 Egln1 Eif2b3 Eif4b Eif4h Eif5 Eif5a2 Elavl2 Elf2 Elf4 Elk4 Elovl1 Elovl2 Elovl5 Emb Emc3
Eml5 Eml6 Enah Enam Endod1 Enpep Enpp1 Enpp7 Epb41l4b Epb41l5 Epg5 Epha1 Epha4 Epn2 Eps15 Eps8 Erap1 Erbb4 Ercc6l2 Ermp1 Esco1 Esyt2 Etf1 Etfrf1 Etv1
Exoc1 Exoc5 Exoc8 EYS F5 Fads1 Fam107b Fam120a Fam120c Fam124a Fam133b Fam13a Fam13b Fam13c Fam161b Fam162b Fam167b Fam168b Fam174b Fam199x Fam217b Fam3d Fam53b Fanca Fancf
Far1 Farp2 Fastkd2 Faxc Fbln1 Fbn1 Fbrsl1 Fbxl18 Fbxl3 Fbxl5 Fbxo3 Fbxo38 Fbxo45 Fbxo8 Fcamr Fech Fem1c Ferry3 Fgb Fgd5 Fgf11 Fgf12 Fgf13 Fgf14 Fgf2
Fgf5 Fgf9 Fgfr1op2 Fgfr2 Fgl2 Fhip2a Fkbp1b Fkbp9 Flrt2 Flt1 Fmnl3 Fmo1 Fmod Fmr1 Fndc3a Fndc3b Foxc1 Foxj3 Foxk1 Foxk2 Foxn2 Foxo1 Foxo3 Foxp1 Foxp2
Foxp4 Frem2 Frmd4a Fryl Fstl1 Fut4 Fut9 Fxr1 Fxyd3 Fzd3 Fzd4 Fzd5 Fzd6 Fzd8 G3bp2 Gab1 Gab2 Gabarap Gabpa Gabra1 Gabra4 Galc Galnt1 Galnt10 Galnt6
Ganc Gas7 Gatad2a Gatad2b Gcc2 Gcnt2 Gcnt4 Gdap1 Gfi1 Gfra1 Ggact Ghsr Gid4 Gins4 Gja3 Gjc1 Glce Glg1 Gls Glud1 Glyat Glyatl3 Cycs Gm13377 Gmfb
Gmnc Gna12 Gna13 Gnai1 Gnrhr Golga1 Gopc Gosr1 Gpalpp1 Gpc4 Gpc6 Gpm6a Gpnmb Gpr158 Gpr179 Gpr26 Gpr34 Gpr4 Grb10 Grhl1 Gria2 Gria3 Gria4 Grik3 Grin2a
Grin3a Grip1 Grip2 Grk3 Grm6 Gsg1l Gspt1 Gtf2e2 Gtf2f2 Ngb Gtse1 Gyg1 H1f0 H2ac8 H2bc21 H6pd Hapln4 Hbegf Hbs1l Hcar1 Hcfc1 Hcn1 Hdac11 Hdac4 Hdgf
Heg1 Helz Hemgn Hes6 Hexim1 Hic2 Hif1an Higd1a Hint3 Hipk1 Hipk3 Hjv Hltf Hmcn1 Hmga2 Hmgb1 Hmgcs2 Hnrnpu Homer2 Cpd Hook1 Hook3 Hoxb3 Hoxd1 Hp1bp3 Hs3st3b1
Hs6st2 Hs6st3 Hspa12a Hspa4l Hunk Hyal4 Iapp Ica1l Ice2 Ifitm1 Ifnlr1 Ifrd2 Ift70b Igf1 Igf1r Igf2bp1 Igf2bp2 Igf2r Ikbkg Ikzf4 Il17rd Il18bp Il20ra Il21r Il22ra1
Il22ra2 Il2rb Il33 Il6ra Il7 Ildr2 Impa1 Impact Ina Ino80d Inpp4a Insm2 Ipmk Ipo9 Ipp Iqgap2 Iqsec1 Irak3 Islr Ism2 Isy1 Itga2 Itgb1bp1 Itgb4 Itpripl2
Jakmip1 Jarid2 Jmjd6 Jmy Josd1 Jph2 Kat6a Katnbl1 Kbtbd2 Kcmf1 Kcna1 Kcna6 Kcnab1 Kcnh1 Kcnip4 Kcnj13 Kcnj16 Kcnk2 Kcnma1 Kcnn3 Kcnq3 Kcnq5 Kcnt2 Kcnv1 Kctd16
Kdelr3 Kdg4 Kdm2b Kdm3b Kdm5a Kdm6b Kdm7a KIAA0040 KIAA0368 KIAA0408 KIAA0930 KIAA1211L KIAA1324L KIAA2026 Kif11 Kif21b Kif5b Kirrel3 Klf10 Klf12 Klf13 Klf3 Klf8 Klf9 Klhdc10
Klhdc7b Klhl21 Klhl24 Klhl28 Klhl4 Klhl6 Klk10 Klrg1 Kmt2a Kpna4 Kras Krr1 Krt74 Krt75 Krt80 Ktn1 Kxd1 L3hypdh Lair1 Lamp1 Larp4 Lats2 Lclat1 Lcorl Ldlrad4
Leng8 Leprot Lepr Leprotl1 Lgi2 Lgi4 Lgr4 Lgsn Lhfpl2 Lhx6 Lhx9 Lig4 LINC00598 Lman1 Lmbrd2 Lmo7 Lmod2 Lmx1a Lnpk Lnx1 Lnx2 Lonrf1 Lonrf2 Lox Lpcat1
Lpgat1 Lpin1 Lpin2 Lpp Lrat Lrch1 Lrit1 Lrp2 Lrp6 Lrrc2 Lrrc3 Lrrc34 Lrrc58 Lrrc8b Lrrc8c Lrrcc1 Lrrtm3 Lrtm2 Lsamp Lsm14a Lsm14b Luc7l3 Lurap1 Lypla1 Lysmd1
Lysmd3 Lyve1 Lztfl1 Macf1 Maco1 Macrod2 Maf Mageb16 Magef1 Man1a2 Map10 Map2k3 Map3k10 Map3k12 Map9 Mapda Mapk1 Mapk11 Mapk1ip1l Mapre2 Ebf3 Mbd1 Mbd2 Mbd4 Mbl2
Mblac2 Mcc Mccc2 Mcl1 Mcm9 Mcts1 Mdfic Mdga2 Med12l Med23 Med8 Mef2a Megf11 Megf9 Meis2 Mepce Met Mettl21c Mettl8 Mex3c Mfap3l Mfhas1 Mfrp Mfsd8 Mga
Mgat4a Mgat5b Mib1 Mid2 Mier1 Mipol1 Mkln1 Mkx Mlh3 Mllt6 Mmd Mme Mmp19 Mmrn2 Mms22l Morc1 Mospd1 Moxd1 Mpc1 Mpeg1 Mpped2 Mre11a Mrpl35 Mrps25 Mrtfb
Ms4a2 Msl3 Msn Mstn mt-Tp Mtch2 Mtcl3 Mtdh Mtfr1l Mthfs Mtmr4 Mtmr9 Mtpn Mtrex Mturn Mtx3 Mxd3 Mxi1 Myb Mycbp2 Myh10 Myh11 Mylk Mylk4 Myo18a
Myo6 Myoz2 Mypn Myrf Mysm1 Mzt1 Naa25 Naa38 Nab2 Nabp1 Nampt Nanos1 Napb Nav3 Ncbp2 Ncoa3 Ncoa7 Ndufaf4 Nebl Nedd4 Nedd4l Neil3 Nek7 Nek9 Neurl1a
Neurl4 Neurod6 Neurog1 Nf1 Nfat5 Nfatc3 Nfe2l1 Nfia Nfib Nfx1 Niban1 Nin Nipa1 Nipsnap3b Nkiras2 Nkx3-1 Nln Nme7 Notch2 NOTCH2NL Nploc4 Nptx1 Nr1i2 Nr2e3 Nr2f2
Nr3c1 Nr3c2 Nr5a2 Nrip1 Nrp1 Nrsn1 Nrxn1 Nrxn3 Nsd2 Nsun5 Nt5c1b Ntrk2 Nucks1 Nudcd3 Nudt19 Nudt4 Nudt7 Nufip2 Numbl Nup153 Nup43 Nus1 Nwd2 Nxph1 Nxph3
Ocln Odc1 Odf2l Olig3 Onecut2 Opa1 Opa3 Opn1mw Oprl1 Os9 Osbp2 Osbpl2 Oser1 Otof Otx1 Oxgr1 P4hb Pabpc5 Pafah1b1 Pafah1b2 Paip1 Paip2 Pakap Palb2 Pan3
Panx2 Pag1 Paqr3 Parn Parp8 Pate3 Pawr Pax2 Pax6 Pax9 Pbk Pcbp2 Pcdh10 Pcdh15 Pcdh19 Pcdh7 Pcdha9 Pcgf3 Pcgf5 Pcgf6 Pclaf Pcmt1 Pcmtd2 Pcsk1 Pcsk5
Pcyt1b Pde10a Pde12 Pde3a Pdgfd Pdik1l Pdk1 Pdk3 Pdk4 Pdlim3 Pdlim4 Pdp1 Pds5a Pdzd11 Pecam1 Peg3 Peli2 Per3 Perp Pex19 Pex2 Pgam1 Pgap1 Pgap3 Pggt1b
Pgm2l1 Pgr Pgrmc1 Phactr4 Phc1 Phc3 Phf11 Phf14 Phtf2 Phyhipl Pi15 Piezo2 Piga Pign Pigq Pigs PIH1D3 Pikfyve Pim2 Pirt Pisd Pitpnb Pitpnm3 Pkhd1 Pkib
Pkn2 Pkp1 Pkp2 Plag1 Plcb1 Plce1 Pld5 Plekha8 Plekhg7-ps1 Plekho2 Plrg1 Pls1 Plxna2 Plxnc1 Pm20d2 Pnkd Pnpla5 Pnpla8 Pof1b Poldip2 Pom121 POM121C Pom121l12 Pomt2 Pou2af1
Pou3f2 Pou4f1 Pou4f2 Ppa2 Ppara Ppard Ppargc1a Ppat Ppef2 Pphln1 Ppip5k1 Ppip5k2 Ppm1d Ppm1f Ppp1cb Ppp1r16b Ppp2r2a Ppp3ca Ppp3r2 Ppp4r2 Ppp4r3b Ppp4r4 Pptc7 Prdm1 Prdm16
Prdm6 Prdx3 Preb Prickle2 Prkaa2 Prkag2 Prkar1a Prkd3 Pros1 Prpf38a Prpf40a Prph2 Prr14l Prr27 Prr5 Prrc1 Prrt2 Prrx1 Prune2 Psd3 Psmb10 Psmf1 Ptar1 Ptbp3 Ptch1
Ptchd1 Pten Ptgdr Ptger3 Ptgfr Ptgs1 Ptk7 Ptp4a1 Ptpn1 Ptpn11 Ptpn12 Ptpn3 Pttg1ip Pus7 Pwp2 Tns1 Qki Qpctl Qser1 Qsox2 Rab11a Rab11fip2 Rab11fip4 Rab27b Rab2a
Rab2b Rab3b Rab3d Rab3gap1 Rab5c Rab6a Rab9 Rab9b Rabl3 Racgap1 Rad18 Rag1 Rala Ralgapa2 Ralgps1 Ralgps2 Ralyl Rap2a Rapgef5 Rasa1 Rasal2 Rasl10a Rassf8 Rbak Rbbp4
Rbbp6 Rbbp9 Rbfox2 Rbm12 Rbm12b1 Rbm18 Rbms3 Rbmx Rcn1 Rcbtb1 Rcor1 Rdh11 Reck Rexo4 Rfk Rfx3 Rgma Rgs13 Rgs20 Rgs6 Rgs7 Rhbdd1 Rhoa Ric3 Ric8b
Rilp Rimklb Rin2 Rlim Rnd3 Rnf138 Rnf144a Rnf157 Rnf169 RNF175 Rnf38 Rnf4 Rnf41 Rnmt Robo1 Robo2 Rorb Rpe65 Rpp30 Rprd2 Rps6ka6 Rps6kl1 Rptor Rras Rrm2b
Rsbn1l Rsph4a Rsu1 Rubcn Rufy2 Runx1t1 Runx2 Rxrb Ryr2 Sack1c Sall3 Samd12 Samd13 Samd5 Sap30l Sash1 Sav1 Saxo2 Saxo6 Sbno1 Sc5d Scai Scarf2 Scd1 SCD5
Scel Scgn Scml2 Scn1a Scoc Sdcbp Sdk2 Sec16a Sec23ip Sec24a Sec62 Sec63 Selenop Selenov Sema3a Sema4d Sema6d Senp5 Senp6 Senp7 Sepsecs Septin1 Septin11 Septin3 Serinc1
Serinc3 Serp1 Sertm1 Set Setbp1 Setd5 Setd6 Sfpq Sfxn3 Sgcg Sgip1 Sgpp1 Sh2d4b Sh3bp5 Sh3gl3 Sh3glb1 Sh3pxd2a Sh3tc2 Shisa2 Shisa3 Shroom3 Sike1 Sit1 Six4 Six6
Ska2 Skida1 Skp1 Slain1 Slc10a7 Slc12a5 Slc13a3 Slc16a3 Slc17a5 Slc17a6 Slc1a2 Slc1a3 Slc22a3 Slc24a3 Slc24a4 Slc25a26 Slc25a3 Slc25a32 Slc25a46 Slc26a7 Slc2a13 Slc2a2 Slc2a9 Slc30a7 Slc30a8
Slc30a9 Slc31a1 Slc35a3 Slc35b1 Slc35b4 Slc35f1 Slc38a1 Slc38a2 Slc38a9 Slc39a10 Slc39a2 Slc39a8 Slc48a1 Slc5a3 Slc6a14 Slc6a19 Slc8a1 SLCO1A2 SLCO1B1 SLCO1B3 Slco3a1 Slco5a1 Slfn5 Slitrk2 Slitrk3
Slitrk4 Slk Slu7 Smad2 Smarcad1 Smarcc2 Smc1a Smco3 Smcr8 Smg1 Smim15 SMIM21 Smurf2 Snapc4 Snca Snrk Snrnp48 Snx11 Snx13 Snx16 Snx27 Snx33 Snx5 Soat1 Socs6
Sorbs2 Sorl1 Sox11 Sox6 Sp3 Sp4 Spag1 Spag6 Spag9 Sparcl1 Spast SPATA12 Spata6l Spcs3 Spdl1 Spef2 Spen Spin1 Spink6 Spock1 Spock2 Spred1 Spry4 Spryd7 Sptan1
Sptlc3 Srd5a2 Srgap1 Srp72 Srpk2 Srsf1 Srsf10 Ss18l1 Ssh3 Ssr1 Ssx2ip ST20-MTHFS St6gal2 St6galnac3 St8sia2 STAG3L4 Stat1 Stil Stimate Stk24 Stk38l Stkld1 Stx16 Stx6 Stx7
Stxbp5l Styx Sucnr1 Suco Sumf1 Sun1 Suv39h1 Sv2b Syde1 Syncrip Syne1 Synj2bp Synpo2 Sys1 Syt10 Szrd1 Tacr1 Tada2b Taf1 Taf2 Taf5 Taf9b Taok1 Taok3 Tapt1
Tars3 Tasor Tatdn2 Tax1bp1 Tbc1d10c Tbc1d2b Tbc1d5 Tbl1xr1 Tbxa2r Tcf21 Tcf24 Tdrd6 Tefm Tenm2 Tent4a Tent4b Tent5a Terb2 Tes Tet2 Tfap2b Tfec Tgfb2 Thap1 Thnsl1
Thsd7a TIAF1 Tigit Timm8a1 Timp3 Tjp2 Tlcd5 Tle4 Tlnrd1 Tlr1 Tm2d2 Tmc8 Tmed7 Tmem106c Tmem123 Tmem127 Tmem129 Tmem132b TMEM133 Tmem135 Tmem14a Tmem151b Tmem165 Tmem168 Tmem209
Tmem213 Tmem236 Tmem245 Tmem255a Tmem33 Tmem51 Tmem59 Tmf1 Tmod2 Tmod3 Tmpo Tmprss13 Tnks Tnks2 Tnpo1 Tnpo2 Tnrc18 Tnrc6b Tom1l2 Tomm20 Tor1aip2 Tox3 Tpd52 Tpd52l2 Tpm3
Tppp Tpt1 Traf3 Traf4 Traf6 Tram2 Trdmt1 Tril Trim13 Trim29 Trim33 Trim35 Trim36 Trim37 Trip11 Trmt5 Trmt9b Trp53inp1 Trpc6 Trpm7 Tsc1 Tshz2 Tslp Tsn Tsnax
Tspan18 Tspyl1 Tstd1 TTC31 Tub Tubgcp4 Tusc3 TVP23C Txlnb Txndc16 Ube2b Ube2d3 Ube2e1 Ube2f Ube2j2 Ube2ql1 Ube2r2 Ube2w Ube2z Ube3a Ube4a Ubiad1 Ubn2 Ubr5 Ubtd2
Uchl5 Uck2 Ucn2 Uhmk1 Unc5c Unc5d Upb1 Uprt Usb1 Usf3 Uso1 Usp14 Usp28 Usp37 Usp42 Usp45 Usp53 Usp6nl Usp9x Usp9y Utp20 Utrn Vamp4 Vapa Vdac1
Vegfb Vezf1 Vim Vma21 Vopp1 Vps13a Vps29 Vps33b Vps37a Vps53 Vwa3b Wars1 Wars2 Washc4 Wbp2 Wbp2nl Wdfy1 Wdfy2 Wdfy3 Wdhd1 Wdr1 Wdr17 Wdr20 Wdr26 Wdr3
Wdr33 Wdr44 Wdr48 Wdr77 Wfdc5 Wnk3 Wnt10a Wnt4 Wnt5a Wscd1 Wwtr1 Xpa Xpnpep3 Xpo4 Xpr1 Rad51 Yipf5 Yod1 Ypel2 Ypel5 Ythdc2 Ythdf3 Yy1 Zbtb21 Zbtb24
Zbtb33 Zbtb39 Zbtb41 Zbtb5 Zbtb9 Zc3h11a Zc3h12b Zc3h15 Zc4h2 Zcchc24 Zdhhc13 Zdhhc21 Zdhhc3 Zdhhc9 Zeb1 Zfhx3 Zfp106 Zfp14 Zfp148 Zfp185 Zfp212 Zfp346 Zfp36l1 Zfp36l2 Zfp37
Zfp46 Zfp503 Zfp507 Zfp512 Zfp521 Zfp526 Zfp629 Zfp641 Zfp647 Zfp664 Zfp697 Zfp704 Zfp800 Zfp90 Zfp91 Zfpm1 Zfr Zfx Zfyve26 Zgpat Zim3 Zkscan8 Zmym2 Zmym4 Zmym5
ZNF25 ZNF292 ZNF3 ZNF395 ZNF449 ZNF470 ZNF576 ZNF80 Znrf3 Zpld1 Zranb1 Zscan29 Zswim5 Zup1 Zxda Zxdb Zxdc Zyg11b
